Organism: Danio rerio
Source: Alliance of Genome Resources disease annotations
Evidence codes: IEA electronic annotation

Associated genes (1):
- msto1 (misato mitochondrial distribution and morphology regulator 1): implicated via orthology, IEA based on MSTO1 (Hsa)

Disease: mitochondrial myopathy and ataxia
A mitochondrial DNA depletion syndrome characterized by cerebellar ataxia, congenital muscle involvement with histologic findings ranging from myopathic to dystrophic, and pigmentary retinopathy that has material basis in homozygous or compound heterozygous mutation in the MSTO1 gene on chromosome 1q22.
Identifier: DOID:0070750
Synonyms: mitochondrial myopathy-cerebellar ataxia-pigmentary retinopathy syndrome; MMYAT; MSTO1-related condition; MSTO1-related disorder
Parent terms: is a autosomal recessive disease; is a cerebellar ataxia; is a mitochondrial DNA depletion syndrome; is a mitochondrial myopathy
